Organism: Xenopus tropicalis
Source: Alliance of Genome Resources disease annotations
Evidence codes: IEA electronic annotation

Associated genes (1):
- nanos1 (nanos homolog 1): implicated via orthology, IEA based on NANOS1 (Hsa)

Disease: spermatogenic failure 12
A spermatogenic failure that is characterized by autosomal dominant inheritance of azoospermia or severe oligoasthenoteratozoospermia and in some cases a Sertolic cell-only phenotype that has material basis in heterozygous mutation in the NANOS1 gene on chromosome 10q26.
Identifier: DOID:0070171
Synonyms: NANOS1-RELATED DISORDER; SPGF12
Parent terms: is a autosomal dominant disease; is a spermatogenic failure
